Organism: Aspergillus nidulans FGSC A4
Source: Gene Ontology annotations
Aspect: biological process
Evidence codes: IBA biological aspect of ancestor; IEA electronic annotation

Genes annotated directly (7):
- stt4 (1-phosphatidylinositol 4-kinase STT4): involved in, IBA; IEA
- ANIA_02766 (1-phosphatidylinositol-4-phosphate 5-kinase): involved in, IBA; IEA
- ANIA_00156 (inositol polyphosphate multikinase): involved in, IBA
- ANIA_04709 (phosphatidylinositol 3-kinase VPS34): involved in, IEA
- ANIA_10791 (1-phosphatidylinositol 4-kinase LSB6): involved in, IBA; IEA
- ANIA_06880 (inositol polyphosphate kinase KCS1): involved in, IBA
- ANIA_06367: involved in, IBA

Further genes annotated to more specific terms (4):
- ANIA_10190 (Atg14 domain-containing protein)
- ANIA_06890 (putative UV radiation resistance protein (UVRAG))
- ANIA_08288 (SacI domain and endonuclease/exonuclease/phosphatase family protein)
- ANIA_07314 (phosphatidylinositol-3,5-bisphosphate 5-phosphatase)

GO term: phosphatidylinositol phosphate biosynthetic process
The chemical reactions and pathways resulting in the formation of phosphatidylinositol phosphate.
Identifier: GO:0046854
Synonyms: phosphatidylinositol phosphate biosynthesis; PIP biosynthesis; PtdInsP biosynthesis
Parent terms: is a glycerophospholipid biosynthetic process
Child terms with annotated genes: phosphatidylinositol-3-phosphate biosynthetic process (5); 1-phosphatidyl-1D-myo-inositol 4,5-bisphosphate biosynthetic process (1)
